# Brain expression cluster 14: Neurons - Synaptic function

Organism: Homo sapiens
Source: Human Protein Atlas

Genes (515):
CMAS, RNF2, CCDC6, ACTR2, FBXL20, UBLCP1, PCDH11Y, F8A3, MAPT, PLD3, NPBWR1, BRF2, RNASEH1, ANK2, MYADM, PAK3, QTRT1, YAF2, MPG, DNM1L, HAGH, FXYD6, GDAP1, DYNLL1, RAB39B,
NLN, PJA2, LY6H, ASIC2, TRPC4, PPP3CB, CDH13, TRIP13, RANBP9, ARMCX2, RUSF1, CYP26A1, PIP4K2B, HMGB4, TRAPPC6B, SV2B, CDC123, RABGAP1, KCNB2, VAMP2, STEAP1, NUDT21, NSFL1C, NCKAP1, SLBP,
NTAN1, SUGP1, TMEM275, RNF187, CREBL2, UBE2T, USP7, SLC30A9, PROKR2, CALM3, TWF2, ITPA, MARS1, BOLA2-SMG1P6, RCN2, VPS39, YARS1, ENSG00000260836, AP1M1, COXFA4, MZT2A, APTX, ATXN7L3B, ACSL3, CNGB1,
CREB3L1, TMEM59L, NME1, YWHAH, RAB2A, NDUFAF6, PMM1, SSRP1, HERC2, OPA1, SFXN1, FAM204A, CDKN2D, SMAP2, HDGFL3, BABAM1, MRPL1, MAMLD1, CDK5, PSMD3, MRTO4, ANKRD13D, SYT1, PSMD1, WDR37,
MDH2, EFTUD2, MPC2, ATP6V1F, FHL1, LRP11, KHDC1, AKIRIN2, NEDD8, NDFIP1, AP2B1, C2CD4C, WDR47, TSBP1, CFL1, CUL2, KLHDC3, RAB3GAP1, NAA30, GLRX5, WHR1, COPS8, CDC42SE2, GSS, COPS3,
CHM, CASD1, ARL6, ABRAXAS2, DNAJB14, NDUFB10, SPRYD7, MARCHF5, ATP6V1C1, ATP5MK, KRT86, BRK1, PANX1, SPATA46, COX11, KRAS, UQCC4, MED31, KCNT2, UBQLN2, DYNLRB1, MON1A, YWHAB, SCN2A, RRAGB,
PITHD1, TMEM130, UBE2V2, PLAAT1, NUDCD1, PCDH19, ACTR1B, ENSG00000255835, KLRB1, KLHL12, CAND2, SERP2, ARPC5L, MRPS24, ARF5, CRMP1, CHMP4B, PMS2, ZNF74, CRELD1, NDEL1, TPD52, ENSG00000267261, MRPS25, ZMYND19,
BEX1, NOMO1, SPIN2B, F8A2, COX7A2L, CDH8, MARK3, ACO2, TMEM200A, PEX11B, SVOP, ARFGEF2, NDUFA5, C1orf174, CHMP3, POMK, AGK, AARSD1, GNB1, MTCH1, IMPA1, CERS6, POLR2K, PPP1R2, RPP40,
LDOC1, DOK5, DMAP1, ATP6V1H, ATP6V1D, PBX1, NDUFA12, NUS1, KPNA1, PRKCI, SERINC3, CFAP20, TSPYL1, STRIP1, NECAP1, DECR2, COX6C, HAPSTR1, FAM20B, CLSTN1, BTNL2, KDM1A, BEX2, DSCAM, ORC6,
WDR48, NDUFB8, MAP2, MRPL44, ATP5MC1, OAZ1, SAMTOR, TRIM36, NCBP2AS2, NOMO2, PDHA1, NMT1, MTX3, UBE2M, FAM9C, RNF11, EID1, CALM1, ZPR1, SLC25A51, KLHL18, ZMAT2, VPS28, TIMM8A, UBE2N,
CSTPP1, EIF3C, NDUFA8, HDAC3, DCLK1, VKORC1L1, CEP15, SIDT1, EMC1, NDUFS5, ARHGEF28, CUL1, PFKP, MAEL, FBXW2, PRXL2B, RTN3, PAK1, SNUPN, ARL8B, FARSB, ZNF711, SYT16, DUSP3, SDAD1,
BTRC, FAM3C, PITPNB, TBC1D24, SELENOH, DCHS2, OTUB1, ANXA7, ZNF23, TMEM150C, NEGR1, TM2D3, GRPR, PCNX1, CNTN1, REPS2, WDR7, ANAPC7, BEX4, PSMD8, PSMA1, ATXN10, BTBD10, SUDS3, SNX3,
PFDN6, AAGAB, PDCD5, ATG9A, TBPL1, AKAP11, TIPRL, ATP6V1B2, NBAS, FAHD1, KCNIP4, CBLN2, RAB27B, ATP6V1E1, IP6K1, UBE2I, DACH2, UBL7, MARF1, ARMCX1, ATP6AP1, ENSG00000263620, PGM2L1, WIPI2, YWHAZ,
ATP6V0C, ACOT12, SSTR2, DNAJC7, CYB5B, MED10, TMEM237, SMS, OLFM3, EEIG2, TVP23A, TOR1A, COPRS, LMBRD2, GET3, NCAM2, TPM3, YDJC, KIAA1191, GPD1L, PREPL, RTBDN, VTI1B, DCTN5, PPME1,
WRNIP1, SUB1, BPHL, TAF9, MTMR9, TRUB1, HSPA13, RTF1, SARS2, THNSL1, ASH2L, SIN3B, CMIP, COA6, GDI1, KLHDC2, VPS41, ENSG00000260914, SARS1, AVL9, CSRNP2, GNG2, PLG, SNCA, FTSJ1,
ATP6AP2, PITRM1, LSM12, PPIA, LDHA, ATP5MF-PTCD1, FGF12, ZNHIT3, SLC25A14, H4C12, FDX2, CACNA2D1, IGHMBP2, PPIL2, THOC7, IDH3G, BCAS2, ADRA1B, C5orf22, DEDD2, SGTB, U2AF1L4, USF1, NGRN, CBLN4,
PPP2R5E, CRHBP, COX6B1, C6orf120, MAPK10, ZCCHC17, GALE, ARPC1A, AK4, MOAP1, ATAD1, TPMT, PIH1D1, ARL6IP1, TPI1, ATRN, TMEM181, G3BP2, DDX41, GGCT, PSMA5, LRRC47, STOML1, MYCBP2, MLF2,
ATP6V0A1, SLC25A26, SLC9A6, ATL1, DHX30, CHCHD4, AP3M2, ZMAT3, UTP4, COPS4, ACOT8, ASCL5, ADK, REX1BD, ECPAS, RAB11A, VPS11, AP2M1, MRPL28, KPNA2, BABAM2, NPTN, CACUL1, KCNG1, FREM3,
TTLL1, PPAT, SMAP1, OXR1, UBE2S, RAB12, ANKRD46, OXCT1, ATP5MJ, CAMLG, MOCS2, PSMG3, RIMBP2, GUCY1B1, TRAPPC5, RTN1, RAB22A, AP2S1, ATP9A, RHEB, HTR1A, SYN2, CHL1, GSKIP, STRAP,
MESP1, ZSCAN18, ERC2, C2orf80, GRM7, LOC128071545, RAD23A, C10orf88, TOMM5, ARHGEF9, EIPR1, ZNF518B, TOMM20, RLIM, TIMM50, PCMT1, BCL2L2-PABPN1, AACS, RAPH1, SUMO3, ELAVL1, GHITM, NFS1, RPL26L1, ARF1,
PHF24, CDC37L1, KAT14, BCAP29, DCTN3, MAT2B, PDK3, HECW1, OLA1, MRPL17, THAP12, DEMA1, ATP5IF1, NPFFR2, NOP56
